Transcription factor: GRHL1 (grainyhead like transcription factor 1)
Species: Homo sapiens
Database: ChEA3 tissue library, lung
Content: genes co-expressed with the factor in samples of this tissue

Co-expressed genes (300):
PRR27, SPTSSB, NPY1R, OXGR1, EPHB3, PRELID3BP4, SOX10, PPP1R1B, CLDN10, PRLR, FOXC1, RP11-276H19.4, OR7E156P, AQP5, CREB3L4, TDRD5, CLPSL1, ROPN1B, FDCSP, GLP1R, VTCN1, ROPN1, SOX8, FAM3D, KRTAP21-1,
CALML5, ERBB3, OTX1, ELF5, EHF, GLYR1, TTYH1, C6orf141, SFRP1, PPM1L, BARX2, KCNN4, PPP1R1A, CD24, ALDH9A1, DSC2, CES5AP1, KRT33A, NDRG2, SLC5A8, ELAPOR1, UBN1, HOXC12, BNIP3P33, MTMR12,
DSP, GABRR1, CD164, SLC12A2, SLC4A11, CHRM3, KCNS1, LMO4, BASP1P1, ZPLD1, SLC14A1, OR7E140P, DTNB, MELTF, PADI2, NET1, RGL2, PHB1P4, PROM1, DDR1, VSIG10L, CRACR2B, NPY5R, CRISPLD1, TMEM123,
ALDH3B2, ATP6V0A4, AP000344.4, S100B, GSTA3, HOXC13, OR7E149P, NECTIN4, OR2B8, ITGA6, PALMD, KRT23, BEND7, TLX1, OR7E110P, PAIP1, SPDEF, OR7E115P, RP11-666A20.3, OR7E155P, ODAM, PERP, SLC5A1, DZIP1, ETV6,
EPCAM, FAIM2, CILK1, ZNF679, IL17RD, IL17RC, ATL2, PABPC1L2B, GJB6, CEACAM1, LHFPL1, COL9A3, RP11-640I15.2, SELENOV, PTH2R, CSN2, GNAS, MIA, ZIC4, SERTAD4, MANSC1, ARFGAP3, OGFRL1, AP000350.8, ROGDI,
VANGL2, HEBP2, ZIC1, PABPC1, CHRM1, HOXC11, PIAS3, ITGA9, PLEKHB1, ATP1A1, PLCH1, SERP1, RTN4RL1, QPCT, CCDC160, RPS29P2, NMRAL1, SYT7, AJAP1, GALNT13, PDCD4, SOX13, IL17RE, RP11-574M7.2, SIRAL2,
RASGEF1C, GNG7, S100A1, SMTNL2, EPHA7, KRTAP5-10, CLDN8, HMGB3P24, RP11-459D22.1, CTD-3116E22.6, CDK2AP1, PPY2P, BCL11A, GRTP1, GMDS, MBOAT1, RP11-674E16.1, EIF2A, AMOT, COMMD2, RP11-439I14.1, AC019185.2, CLSTN1, OR5G3, RP11-295D4.7,
HIP1R, ATP9A, SVOPL, PRSS8, AC254560.1, KCNK5, TRIL, RAB3D, PTK7, OR7E136P, PRKD3, FZD7, TRAF4, GASK1A, PLXNB3, MBTD1, PIK3CB, PGRMC1, TOMM20, LMBRD1, ELOCP28, RAP2B, SUMO3, GTF3C2, TMTC4,
GDPD5, ATF6B, MIA-RAB4B, CARMIL1, TMSB15A, KRT6B, VPS52, KB-1269D1.8, SLC60A1, CMPK1, ST8SIA2, STON1, RGS7BP, PRUNE1, WWP2, SHISA3, ALDH5A1, CMTR1, ZKSCAN1, MIMS2, DDAH2, SSX2IP, GGT6, OR13E1P, SMAP1,
CTD-2046J7.1, PSME4, SLC26A2, RP1-152L7.5, REPS1, ABI1, PRPSAP1, TSPAN33, ST3GAL4, TAB2, NMNAT3, PACSIN1, NLGN4X, RAVER2, RP11-347H15.2, EHMT2, ARFGEF3, STK38L, DNAJA3, TMEM64, CT83, RXRB, PCDHB10, CPAMD8, RAB4A,
TMPRSS13, AKAP19, NADK2, RANBP9, MINDY1, DHTKD1, LDHC, AFTPH, AGBL5, CHDH, SH3BGRL2, MFSD1, PPL, HPS4, MCUR1, BMI1, GUCY1B1, DCLRE1A, CDYL, DEPTOR, GRB14, CYP2J2, PTTG1IP, DAPP1, ANKRD18EP,
TLR5, TRIM60P17, HSBP1, STMP1, SMARCD2, RP13-324D24.1, AC024937.6, ATAT1, EFHC2, KCNAB1, LRATD2, OXR1, TMPRSS5, DNER, WRNIP1, ENKUR, CRYL1, RP11-639F1.1, RGS18, PPBPP2, SPACA4, TMEM185A, CXCR2P1, RPL12P25, RRM2P3
